GO term: regulation of myofibroblast differentiation
Species: Mus musculus
Database: Gene Ontology annotations
Description: Any process that modulates the frequency, rate or extent of myofibroblast differentiation.
Identifier: GO:1904760
Synonyms: regulation of myofibroblast cell differentiation
Parent terms: is a regulation of cell differentiation
Regulates: regulates myofibroblast differentiation
Child terms with annotated genes: negative regulation of myofibroblast differentiation (4); positive regulation of myofibroblast differentiation (1)
Aspect: biological process
Evidence codes: IDA direct assay; IMP mutant phenotype

Genes annotated directly (1):
- Fosl2 (fos-like antigen 2): acts upstream of or within, IDA PMID:31135379; IMP PMID:31135379

Further genes annotated to more specific terms (5):
- Trp53inp1 (transformation related protein 53 inducible nuclear protein 1)
- Parp1 (poly (ADP-ribose) polymerase family, member 1)
- Pdcd4 (programmed cell death 4)
- Rb1 (RB transcriptional corepressor 1)
- Tsku (tsukushi, small leucine rich proteoglycan)
